# HCC1395

Organism: Homo sapiens
Source: Harmonizome dataset GDSC Cell Line Gene Expression Profiles
Set type: cell line
Association: gene-cell line associations by differential expression of gene across cell lines
Measurement: gene expression by microarray

High expression (107):
- CCL7 (C-C motif chemokine ligand 7)
- CTBS (chitobiase)
- KRT75 (keratin 75)
- TNIP3 (TNFAIP3 interacting protein 3)
- BBS7 (Bardet-Biedl syndrome 7)
- PARP3 (poly(ADP-ribose) polymerase family member 3)
- TRIP12 (thyroid hormone receptor interactor 12)
- STYXL1 (serine/threonine/tyrosine interacting like 1)
- SLC6A6 (solute carrier family 6 member 6)
- NCAPG2 (non-SMC condensin II complex subunit G2)
- OSGEP (O-sialoglycoprotein endopeptidase)
- ADAM12 (ADAM metallopeptidase domain 12)
- COPS8 (COP9 signalosome subunit 8)
- BMS1 (BMS1 ribosome biogenesis factor)
- HSD11B1 (hydroxysteroid 11-beta dehydrogenase 1)
- PRR4 (proline rich 4)
- DNAJC4 (DnaJ heat shock protein family (Hsp40) member C4)
- HAT1 (histone acetyltransferase 1)
- AP1S1 (adaptor related protein complex 1 subunit sigma 1)
- SPRY4 (sprouty RTK signaling antagonist 4)
- ASF1A (anti-silencing function 1A histone chaperone)
- USP6 (ubiquitin specific peptidase 6)
- CCL8 (C-C motif chemokine ligand 8)
- FECH (ferrochelatase)
- GBP1 (guanylate binding protein 1)
- MECR (mitochondrial trans-2-enoyl-CoA reductase)
- DCAF4 (DDB1 and CUL4 associated factor 4)
- DPT (dermatopontin)
- RHEB (Ras homolog, mTORC1 binding)
- CYP39A1 (cytochrome P450 family 39 subfamily A member 1)
- NDUFB7 (NADH:ubiquinone oxidoreductase subunit B7)
- GSTZ1 (glutathione S-transferase zeta 1)
- CDKN3 (cyclin dependent kinase inhibitor 3)
- LARP7 (La ribonucleoprotein 7, transcriptional regulator)
- EXOSC9 (exosome component 9)
- CENPE (centromere protein E)
- MRPS22 (mitochondrial ribosomal protein S22)
- ASMTL (acetylserotonin O-methyltransferase like)
- PPP3CA (protein phosphatase 3 catalytic subunit alpha)
- NUDT6 (nudix hydrolase 6)
- GSTCD (glutathione S-transferase C-terminal domain containing)
- PSMC1 (proteasome 26S subunit, ATPase 1)
- TPST1 (tyrosylprotein sulfotransferase 1)
- HAUS7 (HAUS augmin like complex subunit 7)
- ACTR3B (actin related protein 3B)
- SP100 (SP100 nuclear body protein)
- POLI (DNA polymerase iota)
- KIF23 (kinesin family member 23)
- ADAMTS2 (ADAM metallopeptidase with thrombospondin type 1 motif 2)
- BDH2 (3-hydroxybutyrate dehydrogenase 2)
- PPP1R7 (protein phosphatase 1 regulatory subunit 7)
- ARL6IP1 (ARL6 interacting reticulophagy regulator 1)
- CCN4 (cellular communication network factor 4)
- PTGFR (prostaglandin F receptor)
- RNF139 (ring finger protein 139)
- GCLM (glutamate-cysteine ligase modifier subunit)
- ABCF2 (ATP binding cassette subfamily F member 2)
- ELMO2 (engulfment and cell motility 2)
- IFT27 (intraflagellar transport 27)
- PDAP1 (PDGFA associated protein 1)
- DBR1 (debranching RNA lariats 1)
- SLC25A12 (solute carrier family 25 member 12)
- AMZ2 (archaelysin family metallopeptidase 2)
- ANAPC13 (anaphase promoting complex subunit 13)
- TRIP11 (thyroid hormone receptor interactor 11)
- BGN (biglycan)
- NDUFA10 (NADH:ubiquinone oxidoreductase subunit A10)
- PCOLCE2 (procollagen C-endopeptidase enhancer 2)
- HAS2 (hyaluronan synthase 2)
- DYNC2I1 (dynein 2 intermediate chain 1)
- SLC22A4 (solute carrier family 22 member 4)
- CXCL12 (C-X-C motif chemokine ligand 12)
- RNF7 (ring finger protein 7)
- QSER1 (glutamine and serine rich 1)
- DRAP1 (DR1 associated protein 1)
- GADD45GIP1 (GADD45G interacting protein 1)
- NRP1 (neuropilin 1)
- C1S (complement C1s)
- RNF31 (ring finger protein 31)
- PGRMC1 (progesterone receptor membrane component 1)
- EDIL3 (EGF like and discoidin domains 3)
- FERMT2 (FERM domain containing kindlin 2)
- NID2 (nidogen 2)
- PCDHB11 (protocadherin beta 11)
- HLTF (helicase like transcription factor)
- ATXN3 (ataxin 3)
- PCCB (propionyl-CoA carboxylase subunit beta)
- AGFG1 (ArfGAP with FG repeats 1)
- ACTG2 (actin gamma 2, smooth muscle)
- CUL2 (cullin 2)
- MMP9 (matrix metallopeptidase 9)
- SLC14A1 (solute carrier family 14 member 1 (Kidd blood group))
- SGCB (sarcoglycan beta)
- DNAJB6 (DnaJ heat shock protein family (Hsp40) member B6)
- TNFAIP6 (TNF alpha induced protein 6)
- GOLT1B (golgi transport 1B)
- SH3GLB1 (SH3 domain containing GRB2 like, endophilin B1)
- P3H3 (prolyl 3-hydroxylase 3)
- UBE2D3 (ubiquitin conjugating enzyme E2 D3)
- LOC81691
- BRCA2 (BRCA2 DNA repair associated)
- TXNDC5 (thioredoxin domain containing 5)
- YWHAH (tyrosine 3-monooxygenase/tryptophan 5-monooxygenase activation protein eta)
- VTI1B (vesicle transport through interaction with t-SNAREs 1B)
- C3AR1 (complement C3a receptor 1)
- SS18 (SS18 subunit of BAF chromatin remodeling complex)
- SP110 (SP110 nuclear body protein)

Low expression (329):
ACTR3, PEX12, COMMD9, PREP, PCGF3, APOOL, CAND1, ARFIP2, SATL1, SLC25A30, ACAP2, CNOT2, ADD1, CTBP1, SLC27A3, GAK, FRAT2, CNDP2, BTK, DYRK1A, PAK2, MED12, TIMM10B, KRT20, PUM2,
ARMCX5, NELFA, PTCH2, KAT7, ATG13, RIMS2, HSD17B4, CTDSP2, SRSF11, TDRD3, ZNF204P, PLAGL2, ZSCAN12, ING1, PLIN1, DCX, SLC9A2, OR2J2, PNLIPRP2, CD207, FAM30A, ADRB1, UBXN7, MYH4, RRAD,
DCHS2, NXF2, CD8A, SLC27A2, CALCOCO1, CD33, DCSTAMP, PIGG, PHF8, FGF20, IVD, HIF1AN, PHLPP1, FZD3, IL5, CD1C, MANEA, RAPGEF1, HPCA, CYP11B1, CELA3A, ADAM20, EPHA7, DNTT, MYO3A,
NONO, INTS5, RASL10A, CDHR2, MNDA, CTSZ, CTSW, SOCS7, RFPL1, DENND2D, CLEC7A, SENP5, TRA2A, LRTM1, KCNG2, ALPI, E2F6, CTNNA3, MAEA, CHL1, CD72, ABCD2, ZNF385D, ACF, CD93,
NPEPPS, GRK4, PRKAB1, PCP4, DSCAM, FUZ, MLX, RYR3, EZH1, NOL9, HBZ, TRIM3, POLR1B, FBXO9, CPLX3, KDM3B, RABGGTB, SUPT6H, CELSR2, GRIN2D, PRKAR2A, MMUT, TMEM140, COL9A1, CD69,
GNPAT, AGXT, KIR2DS4, SLC35F5, SFTPD, BMI1, MYO1D, SMG5, IVL, RDH8, TMEM168, KPNA1, RNF10, MSI1, PCBP2, ANGPTL3, ADRB3, CST1, CHRNA4, ST6GAL1, MTMR9, DIABLO, SLFN12, PTEN, TRAPPC2,
CCIN, TBC1D13, SCGB1A1, KLRA1P, GOLPH3L, MAGEA3, RUBCN, MUC4, RHBG, MED13, RNF4, APOBEC2, GCC2, FGF21, EPHA1, SPIN2A, NOS1AP, ZCCHC10, TNFAIP2, ITGA2B, SAFB, FPR2, MACROH2A1, RNF125, ARPP19,
SGCA, GSTM1, PRODH2, VPS11, GPR12, HTT, FBXO46, BCAT2, SLC26A1, ARHGAP25, KRTAP5-9, MAP3K3, DGKZ, OTUD7B, CST7, GUCY1A1, PPP1R1A, ZNF613, NCF4, ST8SIA5, CELF1, GSTM2, SLC35A1, NCOA1, TDRD12,
FGF17, CPA3, LETM1, MS4A3, KRT36, SELPLG, ESRRB, VPS26C, PPM1B, FES, RDH14, SLC6A11, DNAH2, GYS2, RPAP1, GDAP1L1, TNIP2, CD37, RABGAP1, TNNI3K, ELMO3, BTG4, SNCB, LIMS1, CLASP1,
CCL1, DMXL1, MZF1, OR51E2, KIR2DL3, SLC8A2, FBXW2, ZNF587, ABCB4, FCGR2A, TBC1D15, ZNF143, KCNK13, DDX52, PRM2, CA14, MTARC1, REXO4, TEKT2, GJA5, TRAPPC4, ADAP2, LCK, AKAP5, RHOH,
BCORL1, DDX3Y, ELAVL3, LAIR2, CD177, SPP1, RNF34, PRDM9, SMAD9, SEMG2, KCNA1, PURG, GPRASP1, MAOB, PLA2G2F, BRCA1, FMO5, RUVBL2, GUCY2C, CRKL, PIGO, CES1, TMEM41B, SYNE1, MYCN,
LBX1, SST, SPAST, HS1BP3, CDH16, RRP1B, UGT2B28, LEFTY2, F10, FST, NTRK1, SOS1, GRID2, PRDM12, CCDC106, KRT24, OR1A2, EBF2, SIDT1, RABGAP1L, MVB12B, CADM4, MAPKBP1, AGTR2, HPN,
SPTB, SIK2, MPZ, KIR2DS5, NME8, HABP2, GFRA2, KIR2DL5A, ADCY3, MAGEA8, FUT7, GPRASP3, TRPM1, LPL, SPHK2, KIAA0485, ZBTB39, TCF15, ATP5MG, PMP2, ZKSCAN4, DPP6, IGHG1, ATP5ME, ITSN2,
EP400, PTBP1, KAT6A, GCN1
